Organism: Rattus norvegicus
Source: Gene Ontology annotations
Aspect: biological process
Evidence codes: ISO sequence orthology

Genes annotated directly (1):
- Slc7a11 (solute carrier family 7 member 11): involved in, ISO

GO term: L-kynurenine transmembrane transport
The directed movement of L-kynurenine across a membrane.
Identifier: GO:0140924
Parent terms: is a L-alpha-amino acid transmembrane transport
